Organism: Mus musculus
Source: miEAA, GO Annotations indirect mature

microRNAs (12):
mmu-miR-10a-5p mmu-miR-10b-5p mmu-miR-139-5p mmu-miR-1955-5p mmu-miR-3082-5p mmu-miR-3090-3p mmu-miR-3102-3p mmu-miR-339-5p mmu-miR-466i-3p mmu-miR-5113 mmu-miR-665-3p mmu-miR-706

microRNA set: peroxiredoxin activity (GO:0051920)
